Organism: Rattus norvegicus
Source: Rat Genome Database disease ontology annotations
Evidence codes: IEP expression pattern; IMP mutant phenotype; ISO sequence orthology

Genes annotated directly (4):
- Tgfbr2 (transforming growth factor, beta receptor 2): ISO PMID:14718046
- Pde5a (phosphodiesterase 5A): IMP PMID:17287493
- Angpt2 (angiopoietin 2): IEP PMID:16750245
- Apod (apolipoprotein D): IEP PMID:11444882

Disease: vasculogenic impotence
An impotence that is characterized by an inability to achieve and maintain an erection due to defects in the arterial blood flow to the penis or a defect in venous occlusive function allowing blood drainage from the erectile tissue.
Identifier: DOID:4762
Synonyms: arteriogenic impotence; Penile Venous Leakage; venogenic impotence
Parent terms: is a impotence
